Organism: Mus musculus
Source: MSigDB 2026.2.Mm, GO biological process

Members (8):
- Pts (6-pyruvoyl-tetrahydropterin synthase)
- Abcc1 (ATP-binding cassette, sub-family C member 1)
- Spr (sepiapterin reductase)
- Pcbd1 (pterin 4 alpha carbinolamine dehydratase/dimerization cofactor of hepatocyte nuclear factor 1 alpha (TCF1) 1)
- Dhfr (dihydrofolate reductase)
- Gch1 (GTP cyclohydrolase 1)
- Qdpr (quinoid dihydropteridine reductase)
- Pcbd2 (pterin 4 alpha carbinolamine dehydratase/dimerization cofactor of hepatocyte nuclear factor 1 alpha (TCF1) 2)

Gene set: GOBP_TETRAHYDROBIOPTERIN_METABOLIC_PROCESS
tetrahydrobiopterin metabolic process
Exact source: GO:0046146
